abnormal medial geniculate nucleus morphology
Mus musculus, Mouse Genome Informatics, Mammalian Phenotype annotations of single-gene genotypes

any structural anomaly of groups of nerve cells that function as a relay of auditory input to auditory cortex, receiving the brachium of the inferior colliculus and sending processed information to the auditory cortex in the superior temporal gyrus

Identifier: MP:0008930
Synonyms: abnormal nucleus of medial geniculate body
Parent terms: is a abnormal thalamus morphology

Genes whose perturbation gives this phenotype (1):
- Pcdha: Pcdha<tm3Tyag>/Pcdha<tm3Tyag> PMID:19625505
